larval PNS neuron
Drosophila melanogaster, FlyBase phenotype annotations (phenotypic class, or the anatomical structure affected)

Any neuron that has its soma in the late embryonic or larval peripheral nervous system.

Identifier: FBbt:00059275
Synonyms: embryonic/larval peripheral nervous system neuron; larval peripheral nervous system neuron
Parent terms: is a larval neuron; is a PNS neuron
Child terms with annotated genes: larval intersegmental nerve sensory neuron (103); larval segmental nerve sensory neuron (26); photoreceptor cell of Bolwig organ (2); embryonic/larval olfactory receptor neuron (1); larval abdominal nerve sensory neuron (52); larval multidendritic neuron (161); larval chordotonal neuron (26); larval external sense organ sensory neuron (6)

Genes whose perturbation gives this phenotype (1):
- olf413 (olf413): olf413<MI02014-TG4.0> (embryonic stage) PMID:38326892; olf413<SG1.1> (embryonic stage) PMID:38326892

Further genes annotated to more specific terms (190):
sens, Khc, amos, Atg5, Nak, Abl, usp, L2HGDH, nudE, Ca-beta, cv-c, dap, hth, chb, Patronin, Kat60, mus101, Gr63a, spen, sn, stl, Sar1, Iswi, rictor, drpr,
Adf1, exd, Ca-alpha1D, alphaTub84B, Sec6, NetA, mir-9a, dar1, sli, AP-2mu, gammaTub23C, hh, Cirl, Ppt1, hpo, atl, ppk26, spdo, Atpalpha, Dcr-1, Sin1, sna, mora, TBPH, AP-1-2beta,
Lkb1, wor, Rab1, AMPKalpha, kn, sw, raw, Pten, Rtca, Sox14, Sod1, maf-S, pnt, fne, cac, GM130, prel, Jra, Imp, Dark, cato, trn, FoxP, aop, Nmnat,
Rac1, Fmr1, cnn, Piezo, gcm, Sec5, ppk, PlexB, chic, wts, nanos, Lis-1, robo2, spi, hiw, Dysb, Vps28, grp, spas, dgt6, zip, xit, Pka-C1, G9a, Nrg,
Ret, Appl, Blos1, par-1, slmb, mTor, bdwf, Dronc, wgn, RtcB, Cul1, mav, N, Dscam1, numb, Ptp69D, unc-104, Yif1, Sema2a, Hus1-like, dsh, Pph13, mys, Crag, AGO1,
shrb, hid, Poxn, S, esn, Dlic, Atg8a, egr, fs(1)h, Atat, AP-2alpha, Syx7, run, pdm3, insc, vvl, Drp1, glo, Trim9, dgt5, prd1, ena, mir-124, Nab2, heca,
Dhc1, futsch, pnr, robl, p120ctn, Rop, Yip1d1, eff, lola, CG15515, abd-A, robo1, Rab10, Oli, Bgb, Sema2b, ttv, stan, Egfr, RluA-1, Arpc1, ab, Grip71, Orco, Mical,
mei-41, path, Ube3a, cnc, ct, Nup188, tsr, Dhc64C, Pdha, Alg10, Ndg, vn, Rab5, ttk, Sec71
